Transcription factor: TP53 (tumor protein p53)
Species: Homo sapiens
Database: ChEA3 tissue library, colon
Content: genes co-expressed with the factor in samples of this tissue

Co-expressed genes (300):
TGFBRAP1, LIMK1, GIT1, GANAB, FTSJ1, ATIC, AKT1, POM121C, LSM14A, SIGMAR1, POM121, DHX33, RPL14, UBA1, XPO7, SMARCD1, BRD3, ERCC2, RCC2, NELFB, MCM7, PRRC2A, MTA2, SCRN1, MTMR1,
HIP1, FLII, LARP1, EIF3D, MTA1, PYCR2, PATL1, IRAK1, NRM, KHDRBS1, USP5, PPP5C, PHF19, NAP1L4, EIF3C, HCFC1, SHMT2, CDK4, CHST14, SAE1, FBL, PRRC2B, SYMPK, NONO, E2F1,
CACNG6, SUV39H1, TRIM44, MLLT1, CDC25B, FOXM1, RFT1, TRIP6, EPHB4, TBC1D9B, EIF4G1, APEX2, ENTR1, POLE3, ETV5, RAI1, SARS2, RBM10, CAD, RANGAP1, ELAVL1, STRN4, CENPO, CELSR1, TAF6,
CDK16, HMGN2, SSRP1, POLD1, TFDP1, GNB2, SEPTIN9, CNTROB, PIP4K2B, PPM1G, USP13, FOXL2, USP22, TOP1MT, CHTF8, PPFIBP1, WDR5, HMGA1, DNAAF5, TBC1D4, AC004967.7, NXN, UTP14A, ZDHHC8, ADCY3,
NAP1L1, TSPAN17, EFTUD2, MEGF6, ZDHHC5, TCF3, APOBEC3C, POC1A, CNN2, EEFSEC, SMARCC1, RFXAP, CUL4B, MARS1, TEKTIP1, TCOF1, LDLRAD3, PABPC1, PUS7, HOXB8, HPRT1, ARMC6, ADNP, AC012358.4, AGBL5,
QSOX2, NT5M, TUBA1B, SMYD2, BAG6, CEP164, RCC1L, RPL19, WNT6, GNA12, RBM15B, ERF, GMPS, TRIM65, GEMIN4, ELAC2, SMC1A, PRMT1, PALD1, MAML1, ERAL1, HSD17B1P1, DPH2, PTBP1, RNF220,
NUDCD3, ABTB3, SLC38A5, CARM1, PTMS, CASP2, PTPMT1, PIGW, IPO9, BCAP31, NOP2, RNF187, MAPKAP1, PSMD11, MMS19, PRR18, ESYT1, SLC2A6, MRGBP, KREMEN2, PDAP1, B3GALT6, GPI, YTHDF1, CNOT3,
PLEKHM2, TACC3, SLC25A24P2, GJA3, RP13-254B10.1, CYP26A1, RBP1, AP2A1, VCP, C11orf68, DCAF7, PSAT1, GNB1, TOX2, CALHM3, RAP1AP, SLC48A1, DPP7, TOMM40, ITGB5, AC145212.2, ZC3H7B, TEAD4, TRAF7, PPP1R14B,
FIBP, OSBPL3, DDX54, BAP1, BRD9, ZNF849P, RPS11, FXR2, ASAP1, PHF8, TRAP1, UNG, CKAP2, PTDSS2, PACS1, LTBP3, MECP2, SLC7A1, NACC1, FBXO41, CKAP2L, NCAPD2, DUSP5P1, HNRNPK, HNRNPUL1,
TRIM28, PKN1, SELENON, RPL18, PAQR4, ITGA3, ZC3H18, RNF113A, DBN1, RCN1, MBD3, BCL2L1, RNF4, CCT7, GIGYF1, HIRA, PHC2, CAPNS1, CCDC188, TREX2, TPD52L2, CPNE1, PASD1, PPP6R1, CSE1L,
PSMD13, CTDSPL, PRR12, EEF1B2, SUMF2, TYMS, DDX24, CST9, PRPF8, SLC3A2, INTS9, DAZAP1, SMARCA4, UBFD1, PLOD1, MAFIP, MSX1, CCZ1, PPME1, ALOX12B, TGM2, PATZ1, SEPHS1, SF1, AURKB,
PABPC4, SCN5A, KIF4A, MEPCE, DUXAP2, RAN, MAP7D3, MRPL9, ANP32A, COL13A1, HNRNPA0, UBE2Z, MORC2, RABEPK, PIMREG, MAP4K4, FOXK2, UBE2M, EDARADD, RP11-251G23.2, KRT23, PTPN12, XRN2, NAT10, SLC7A5
